# Macular dystrophy concentric annular

Organism: Homo sapiens
Source: Enrichr library Rare Diseases AutoRIF ARCHS4 Predictions
Set type: genes associated with a disease
Resource: https://amp.pharm.mssm.edu/geneshot/

Genes (200):
ABCA12 ABCA4 ABHD17AP1 ACY3 ADGRB1 ADGRF4 AHNAK2 ALS2CL ANXA3 ANXA8 ANXA8L1 AP1M2 AREG ARHGEF4 ARHGEF5 ARTN ASIC4 ATP6V1E2 BCAM BCO1 BNC1 BOP1 C1orf116 C6orf132 CALML3
CD9 CDC42BPG CDH1 CEP170B CERS3 CLCA2 CNOT12 COL17A1 CPA4 CRYBG2 CWH43 DCBLD1 DCUN1D3 DDR1 DEPP1 DMKN DSC2 DSC3 DSG2 DSG3 DSP ELMO3 EPPK1 ERO1A ESRP1
F11R F3 FAP FAT2 FBLIM1 FERMT1 FGFBP1 FLNB FXYD3 GALNT3 GCG GJB2 GJB3 GJB4 GJB5 GNAT1 GPR87 GPX3 GSTO2 HAS3 HES2 HR IFFO2 IGFL3 IL20RB
IMPG1 IMPG2 INAVA IRF6 ITGA2 ITGA6 ITGB4 ITGB6 JAG2 JUP KCTD11 KIAA1671 KLF5 KLK10 KLK5 KLK7 KRT14 KRT16 KRT17 KRT17P1 KRT18P26 KRT5 KRT6A KRT6B KRT7
KRT75 LAD1 LAMA3 LAMA5 LAMB3 LAMC2 LARGE2 LGR4 LPCAT2 LSR MAP7 MAPK13 MAPKBP1 MICALL1 MMP10 MTO1 MYH15 NECTIN1 NRG1 NRL OBP2A OCLN PATJ PCARE PCDH1
PERP PI16 PKP1 PKP3 PLCD3 PLCH2 PLD2 PLEKHG3 PLEKHG5 PLGRKT PLXDC2 PNLIPRP3 PPL PPP1R13L PROM2 PRSS22 PRSS8 PTHLH PTPRK RAB25 RBM47 RBP3 RCVRN RGR RHO
RHOD RIN2 RLBP1 ROM1 RORB RPE65 S100A14 SACK1B SACK1F SACK1H SCARB2 SCG5 SDC1 SEC14L2 SEMA3F SEMA4B SERINC2 SERPINB5 SFN SH2D5 SLC1A7 SLC22A8 SLC2A9 SLC41A3 SLC7A8
SMIM2 SOX15 SPATA7 SPINT1 SPINT2 SPNS2 ST14 SYTL4 TACSTD2 TINAGL1 TJP2 TM4SF4 TMBIM1 TMEM236 TMEM40 TMEM61 TMEM79 TNS4 TP63 TRIM29 TTR USH2A VSX2 WDFY3 ZNF707
